Organism: Escherichia coli K-12
Source: Gene Ontology annotations
Aspect: molecular function
Evidence codes: IBA biological aspect of ancestor; IDA direct assay; IEA electronic annotation

Genes annotated directly (3):
- rutF (FMN reductase RutF): enables, IDA PMID:20400551; IBA; IEA
- cysJ (sulfite reductase, flavoprotein subunit): enables, IDA PMID:7657631
- fre (NAD(P)H-flavin reductase): enables, IDA PMID:3305505; IEA

GO term: riboflavin reductase (NADPH) activity
Catalysis of the reaction: reduced riboflavin + NADP+ = riboflavin + NADPH + 2 H+.
Identifier: GO:0042602
Synonyms: NADPH-riboflavin oxidoreductase activity
Parent terms: is a riboflavin reductase [NAD(P)H] activity
